focal segmental glomerulosclerosis and neurodevelopmental syndrome
Homo sapiens, GenCC gene-disease validity submissions

Identifier: MONDO:0100111

Genes (1):
- TRIM8 (tripartite motif containing 8): definitive (autosomal dominant, ClinGen) PMID:27346735 PMID:30244534; strong (autosomal dominant, Labcorp Genetics (formerly Invitae)) PMID:27346735 PMID:29346770; definitive (autosomal dominant, G2P) PMID:27346735 PMID:30244534; strong (autosomal dominant, PanelApp Australia) PMID:23934111 PMID:27346735
